# GUUCUUC

Organism: Homo sapiens
Source: miEAA, miRBase Seed family mature

microRNAs (1):
hsa-miR-22-5p
